Gene set: ADIPOR1
Species: Homo sapiens
Database: Harmonizome dataset Pathway Commons Protein-Protein Interactions
Description: adiponectin receptor 1. This gene encodes a protein which acts as a receptor for adiponectin, a hormone secreted by adipocytes which regulates fatty acid catabolism and glucose levels. Binding of adiponectin to the encoded protein results in activation of an AMP-activated kinase signaling pathway which affects levels of fatty acid oxidation and insulin sensitivity. A pseudogene of this gene is located on chromosome 14. Multiple alternatively spliced transcript variants have been found for this gene. [provided by RefSeq, Mar 2014] (NCBI Entrez Gene Database, 51094)
Link: http://www.ncbi.nlm.nih.gov/gene/51094
Set type: interacting protein
Association: protein-protein associations from low-throughput or high-throughput protein-protein interaction data
Measurement: association by data aggregation

Genes (91):
- CBFB (core-binding factor subunit beta)
- NUP93 (nucleoporin 93)
- EP400 (E1A binding protein p400)
- TKT (transketolase)
- CHCHD3 (coiled-coil-helix-coiled-coil-helix domain containing 3)
- SSR1 (signal sequence receptor subunit 1)
- PHLDB2 (pleckstrin homology like domain family B member 2)
- TUBA4A (tubulin alpha 4a)
- MYC (MYC proto-oncogene, bHLH transcription factor)
- RUNX1 (RUNX family transcription factor 1)
- ATP5MF (ATP synthase membrane subunit f)
- LGALS1 (galectin 1)
- HNF4A (hepatocyte nuclear factor 4 alpha)
- DPH3 (diphthamide biosynthesis 3)
- UBC (ubiquitin C)
- TRIM21 (tripartite motif containing 21)
- IGF2BP3 (insulin like growth factor 2 mRNA binding protein 3)
- CTNND1 (catenin delta 1)
- RIF1 (replication timing regulatory factor 1)
- RCN1 (reticulocalbin 1)
- ACTC1 (actin alpha cardiac muscle 1)
- TSN (translin)
- SMC4 (structural maintenance of chromosomes 4)
- TCF12 (transcription factor 12)
- MAX (MYC associated transcriptional regulator X)
- NFKBIL1 (NFKB inhibitor like 1)
- CAMK2D (calcium/calmodulin dependent protein kinase II delta)
- HSPA1B (heat shock protein family A (Hsp70) member 1B)
- AFAP1 (actin filament associated protein 1)
- APLP2 (amyloid beta precursor like protein 2)
- DNAJB12 (DnaJ heat shock protein family (Hsp40) member B12)
- ERC1 (ELKS/RAB6-interacting/CAST family member 1)
- ERBIN (erbb2 interacting protein)
- NONO (non-POU domain containing octamer binding)
- SERPINH1 (serpin family H member 1)
- ANXA2 (annexin A2)
- UBA52 (ubiquitin A-52 residue ribosomal protein fusion product 1)
- NABP2 (nucleic acid binding protein 2)
- SMTN (smoothelin)
- MZT2B (mitotic spindle organizing protein 2B)
- CAVIN3 (caveolae associated protein 3)
- LMNA (lamin A/C)
- YBX1 (Y-box binding protein 1)
- RPS27L (ribosomal protein S27 like)
- QPCTL (glutaminyl-peptide cyclotransferase like)
- CTPS1 (CTP synthase 1)
- CALM1 (calmodulin 1)
- CDYL (chromodomain Y like)
- TXN (thioredoxin)
- P3H1 (prolyl 3-hydroxylase 1)
- SDF2L1 (stromal cell derived factor 2 like 1)
- CKAP4 (cytoskeleton associated protein 4)
- HSPB1 (heat shock protein family B (small) member 1)
- NAA20 (N-alpha-acetyltransferase 20, NatB catalytic subunit)
- NDUFS2 (NADH:ubiquinone oxidoreductase core subunit S2)
- PSMD2 (proteasome 26S subunit ubiquitin receptor, non-ATPase 2)
- ECSIT (ECSIT signaling integrator)
- RBMS2 (RNA binding motif single stranded interacting protein 2)
- SRP9 (signal recognition particle 9)
- RNF130 (ring finger protein 130)
- AKAP8 (A-kinase anchoring protein 8)
- TF (transferrin)
- ACTG1 (actin gamma 1)
- FOXP1 (forkhead box P1)
- ADNP (activity dependent neuroprotector homeobox)
- OPA1 (OPA1 mitochondrial dynamin like GTPase)
- PDLIM7 (PDZ and LIM domain 7)
- ETV3 (ETS variant transcription factor 3)
- SH3BP4 (SH3 domain binding protein 4)
- SSBP1 (single stranded DNA binding protein 1)
- PRPF6 (pre-mRNA processing factor 6)
- FLNA (filamin A)
- FOSL1 (FOS like 1, AP-1 transcription factor subunit)
- APPL1 (adaptor protein, phosphotyrosine interacting with PH domain and leucine zipper 1)
- RPL13 (ribosomal protein L13)
- RBPJ (recombination signal binding protein for immunoglobulin kappa J region)
- RFC4 (replication factor C subunit 4)
- CYC1 (cytochrome c1)
- MRPL53 (mitochondrial ribosomal protein L53)
- DNAJB11 (DnaJ heat shock protein family (Hsp40) member B11)
- ELAVL1 (ELAV like RNA binding protein 1)
- EEF1G (eukaryotic translation elongation factor 1 gamma)
- FHL2 (four and a half LIM domains 2)
- GANAB (glucosidase II alpha subunit)
- FN1 (fibronectin 1)
- TP53 (tumor protein p53)
- TFAM (transcription factor A, mitochondrial)
- DDX17 (DEAD-box helicase 17)
- CAVIN1 (caveolae associated protein 1)
- RARS1 (arginyl-tRNA synthetase 1)
- NDUFAF3 (NADH:ubiquinone oxidoreductase complex assembly factor 3)
